Histidine metabolism
Saccharomyces cerevisiae, YeastEnrichr library KEGG 2019

Set type: genes taking part in a curated pathway

Genes (13):
- HIS5 (histidinol-phosphate transaminase)
- HIS1 (ATP phosphoribosyltransferase)
- HIS2 (histidinol-phosphatase)
- HIS3 (imidazoleglycerol-phosphate dehydratase HIS3)
- ALD3 (aldehyde dehydrogenase (NAD(+)) ALD3)
- ALD4 (aldehyde dehydrogenase (NADP(+)) ALD4)
- ALD5 (aldehyde dehydrogenase (NAD(P)(+)) ALD5)
- ALD6 (aldehyde dehydrogenase (NADP(+)) ALD6)
- HIS6 (1-(5-phosphoribosyl)-5- ((5-phosphoribosylamino)methylideneamino)imidazole-4-carboxamide isomerase HIS6)
- HFD1 (hexadecenal dehydrogenase)
- HIS7 (imidazoleglycerol-phosphate synthase)
- HIS4 (trifunctional histidinol dehydrogenase/phosphoribosyl-AMP cyclohydrolase/phosphoribosyl-ATP diphosphatase)
- ALD2 (aldehyde dehydrogenase (NAD(+)) ALD2)
